Kobus megaceros: curated Gene Ontology annotations
Source: UniProt-GOA
Evidence codes: ISS sequence or structural similarity

mitochondrial inner membrane (cellular component, GO:0005743)
- MT-CYB (Cytochrome b): located in, ISS
